BMAL1 (basic helix-loop-helix ARNT like 1) (part 2 of 6)
Homo sapiens, GTRD 20.06

Method: at least one ChIP-seq meta-cluster of the factor in the promoter, -1000 to +100 bp from the transcription start site

Bound genes, continued:
TMEM178B, CFLAR-AS1, ENSG00000279613, ARF1, CHODL, CEP85, ENSG00000254380, IFIH1, CELF1, AC012531.1, MED26, SRSF7, SNAPC4, LOC105375861, CA2, OLFM2, ARHGEF10, CNBD1, RPL26L1-AS1, LINC00494, HERC3, CTAGE16P, COL24A1, SUSD6, ENSG00000258384,
HCG9, SAP30L, RPL39L, KCTD10, ENSG00000151067, SCMH1-DT, PTPN22, ARHGDIA, ENSG00000238045, TAGLN2, CPD, SLC16A13, AC097639.1, RUFY3, GADD45G, LINC01703, NFE2L1-DT, LILRA4, MED14, PLEKHF2, TDRD3, ARF3, TMEM198B, PCDH19, TPST2,
RBAK, SQOR, ITGBL1, BCDIN3D, BROX, RPS17, TFR2, ADAM10, ERG, TMEM127, DOCK9, SMAD4, NIPBL, RAPGEFL1, CDC45, RARG, MPP1, MYO9A, C19orf73, ENSG00000227540, GAB1, ZNF594-DT, LBX2, ALKBH3, EFNB1,
ENSG00000255642, TARID, SV2C, ENSG00000253264, MTLN, ENSG00000219294, TRIO, ERC1, KRT18P58, ZMYM4, SCTR-AS1, OXA1L, CDYL-AS1, AF129408.1, IP6K2, ENSG00000254979, CABP1-DT, ENSG00000203397, TKTL1, NDUFB6, GGA2, COL8A1, ATRN, PEX6, SLC26A2,
SCUBE1, AFG1L, SMU1, CLXN, ENSG00000262879, PPP5D1P, QSOX2, MIDEAS-AS1, LINC00652, RMP24, BARX2, ENSG00000257327, SSR4P1, ABHD14B, CNTNAP1, EDEM1, GJC2, SLC28A2-AS1, SATB1, IER3, HES4, NDUFV2-AS1, PRSS47P, TBC1D10B, MAP4K4,
DEDD, ENSG00000269961, ENSG00000260430, DNAJC25, ENSG00000254610, ENSG00000276675, YKT6, EPCAM, RMND5B, ODAPH, HYOU1, SVIL, COQ7-DT, CREBZF, C3orf38, LOC107985532, TK1, LOC105371083, ERLIN1, DDB1, HMGB3P22, GRSF1, RMC1, ENSG00000204685, POLR1H,
PIK3R5, OSTM1, PTGIS, PMVK, PRKCQ-AS1, TAPBPL, RHOG, NUP58, ROR1, COL6A3, CCDC6, LDB1, TAF5L, CASTOR3P, TSPAN7, MYL6, TRAPPC4, ARHGEF11, DUBR, RRP15, AC100835.1, GNE, NCF4-AS1, BMP7, ENSG00000279156,
CARD8-AS1, NCOA6, ESYT3, ANKRD50, SLC9A6, RIMOC1, AGPAT5, TRIM52, SF1, LGI2, ZNF283, POLG, EGFR-AS1, ENSG00000254973, RN7SL1, DCTN6, DFFB, BBS7, NFIB, ENSG00000281548, ENSG00000188002, USP7-AS1, SEPTIN10, ENSG00000251032, TTC12-DT,
ENSG00000249967, RNPC3-DT, CEP85L, SUGP2, NUDT1, LINC02361, DACT2, ENSG00000251003, TBC1D22B, DYRK1A, METTL25, IRAK4, CENPK, RN7SL362P, SOCS7, CCDC121, ENSG00000272980, VAMP8, RPL34-DT, ICAM5, POTEG, ALOX5, GNPNAT1, DARS1-AS1, CHADL,
ENSG00000183929, ZNF219, PBX3, ENSG00000226803, NANOS1, SOCS5P3, CXCL14, GEMIN8, ENSG00000237753, EEF1A1P23, LINC02987, ENSG00000282413, TBCB, PANK3P1, AFG3L2, SNX12, ENSG00000272205, ARID2, EIF3K, BCL2L12, ENSG00000216621, ENSG00000236136, ENSG00000234607, HOXB6, DNAJB4,
ZFAT, FRAT1, RNU6-951P, EEF1AKMT1, ENSG00000228350, SLC27A2, EFS, SNORA50C, PPP1R7, NDST2, DESI2, QSER1, MTRF1L, EBPL, UBTD1, AC092143.2, HOXA13, BHLHE41, MPV17L, PVALB, RASGRP3, TMEM121, COMT, TMEM65, ZFAND3-DT,
AP3M2, S100A13, XRCC2, ENSG00000253541, SH3BP5, AK6, NAA35, PPP1R26, ARRDC2, GOLPH3L, ENSG00000246877, SOD1, RBM12B-DT, ENSG00000279781, RFK, ZBTB42, SLC4A8, PPP1R14A, PIBF1, THUMPD2, RASEF, LAMA5-AS1, DAP, ENSG00000226314, NALCN,
ADAMTS16, MTRR, ENSG00000141858, SUGP1, NR4A2, CDK5RAP3, ENSG00000240429, RNU6-1160P, AC092295.1, F11-AS1, ENSG00000253875, KANK3, ANKMY1, TEPSIN, RGL1, FANCM, PPP2R2B, NIPAL2, MORN1, IGLL5, UBE2Z, PARP16, SMYD3, RNU7-181P, MIR3196,
AC139493.2, C6orf47, PTPA, ENSG00000280242, KYAT3, DUSP23, TIMM9, MCM7, ENPP3, CSTB, ENSG00000259687, ENSG00000234636, ENSG00000255916, GLT8D2, RFX4, AC004825.2, VPS4A, SSTR5-AS1, CEROX1, ENSG00000253390, KAT5, MED16, ENSG00000255439, CLASP2, PLEKHM2,
CADPS2, RAB11FIP2, TM9SF4, AL161729.2, SELENOT, PPP2R3A, MTFP1, MAPK8IP2, REPS1, ROCK1P1, STK33, TBXA2R, PDHB, NUDT21, ITGA9, DGLUCY, ENSG00000227946, VPS8, SIK3, NR2C2AP, HSDL2, RAN, SLC26A11, RSPH1-DT, ASH1L,
UBE2N, STRIP2, FZD3, DENND3, H3C4, GLTC1, MIR4277, TNFRSF11A, WDR45, SOWAHC, BANK1, PPP1R3B, ENSG00000260669, ECHDC2, TMEM278, TLN1, ZNF767P, RIMS4, MIR4449, AKAP11, ARID3A, ENSG00000235151, ENSG00000223896, SPACA9, CUTA,
SBDS, ENSG00000213604, VKORC1L1, DNAJC27, ATP2B4, RABL2A, DPH5, BZW1-AS1, TP53, ENSG00000267059, CCDC148, NTRK2, SLC66A2, MAMLD1, IL5RA, CNN2, PRDM4, BLVRA, MIR589, H2BC7, ZNF213-AS1, KDM5A, ZC2HC1A, CDC42BPB, POLR2I,
SLC25A35, CILP2, NR1I2, RSPH3, MEGF9, FBXL19-AS1, UBE2W, NFE2L1, ENSG00000260274, SLC51A, FAM81A, MLST8, MARS2, BOLA3, PODXL2, NT5C3AP1, ZNF397, CRHR2, PTPRG, PITX3, ENSG00000250762, PDE6D, ENSG00000279306, ENSG00000158169, ABCC8,
BARX1-DT, TACO1, FOXF2, AC069148.1, MEAF6, AC022113.1, SNORA3A, PPP1CB, CIMAP1B, AKR1E2, GPX4, DHX32, DNMBP-AS1, TMUB2, KIF21B, CRYBG2, WASH3P, OXNAD1, ENSG00000232104, KRT7, TTC16, ENSG00000259532, TRPM3, IFT57, GSK3B,
CCDC137, LINC01551, SLC7A5P1, NSRP1, ALMS1, SUPT3H, HS2ST1, ZMAT2, CNOT1, KDM2B, HEXB, ACAA2, ENSG00000226445, AL354811.1, KHSRP, ENSG00000225813, HNRNPDL, SHROOM2, MIR4733HG, AC034206.1, GDF9, RERE, AL356488.2, RASL10B, AC012560.1,
ENSG00000279703, GZF1, CENPF, SERF2, AL031593.1, RNASE11, MRE11, BRAF, SCRN3, PPFIA4, FRS2, PRDM6-AS1, FKTN-AS1, TBC1D10A, CSTF1, ZNF805, ZNF8-ERVK3-1, CISD2, PTPRZ1, SLC1A3, ECHDC1, OIP5, ENSG00000141979, FGF19, MIR3663,
CR2, AP001363.2, DHX36, ZNF841, KANK4, AC254629.1, SCAND1, FHIP1A, ENSG00000258959, METTL17, AC009961.1, C6orf141, PIH1D1, RHBDD3, SUSD4, AGFG1, MDFI, ENSG00000258754, LY6K, TAFAZZIN, LPP, AC068418.1, TFB1M, S100B, KCNK7,
LINC00574, SAFB, DNTTIP1, CCN3, KCNF1, CGRRF1, PROSER3, AC116913.1, SRF, OLIG1, LMAN2, MEX3C, ENSG00000277188, MSANTD2-AS1, EXOC1, LOC100419318, CCDC186, HOXC10, LINC00601, ALG3, SDCBP2-AS1, ANO7, ENSG00000252139, TNNT2, PER2,
SLC25A40, RFX2, RCE1, ENSG00000261727, SPTLC1P1, TUBB8, RPS14, STX5-DT, ENSG00000214815, RBPJ, SKIC2, MPV17, ENSG00000238275, PYGB, ODC1, MGST1, GPM6A, MIR3649, TRMT44, RPL26P10, LATS1, TTC23L, SEZ6L2, MROH5, FAM20B,
ACTR1B, ENSG00000248528, LINC02175, ENSG00000163156, ENSG00000235911, ZFYVE28, CCDC102B, MR1, BX539320.1, LMF2, PDCD6, ENSG00000120341, ZCCHC7, ENSG00000223421, ENSG00000260519, MMP10, P2RX6, NHERF2, UBE2E2-DT, PLCB1-IT1, C11orf96, PRSS12, DNAH2, LINC02777, ZNF160,
AGPAT4, CLN8-AS1, MOCS3, LINC02774, DLX2-DT, TFAP2A, ENSG00000235924, ENSG00000258704, CYLD, POU3F4, PHF23, Z99572.1, TIPE1, WTAPP1, RBP1, NLGN1, POLR2M, FN3K, PLEKHA8P1, NFKBIA, LOC101929566, DCBLD1, IGSF11, HSPA1L, ENSG00000235101,
VCP, SLC35E3, CDCA7L, IL1RN, SS18, ENSG00000258881, HEATR1, SEC11C, ENSG00000238058, ENSG00000220908, R3HDM1, AP006621.1, FBXO36, MICA-AS1, ENSG00000280440, RGS20, RNU6-26P, ENSG00000232793, MRPL12, PPP1R12A-AS1, ENSG00000231588, CSE1L-DT, HOXB3, HOMEZ, OTOG,
LINC01410, PIGX, CLIC2, MINDY3, AC105137.2, RELL2, SRRD, CCDC110, GSK3B-DT, TMEM167A, AVPR1B, BANP, FAM76A, MIR4492, DNAJC4, CNGA4, PRORSD1P, CTSL, HECW1, MC2R, TMEM41B, ENSG00000269179, EFL1, CEP120, B3GAT2,
ARMC9, ZNF800, ENSG00000130703, SEC14L5, RASA4, TSPAN10, PLBD2, ZBED3-AS1, FGFR1OP2, R3HDML-AS1, RNF26, SLC25A25, ALCAM, LINC01502, RGS2, GK, ENSG00000205622, CLDND2, UBE3C, AVPR1B-DT, AP2A2, SLC6A6, CYB5R1, MGARP, RPGRIP1L,
ENSG00000257060, AUTS2, R3HDM4, GNG13, FERMT2, HPN-AS1, ENSG00000197099, SPA17, AL353732.1, METTL2B, ENSG00000139323, RPL18AP16, MISP3, CNTNAP5-DT, ABLIM2, CD83, DTX3, CCSAP, LINC01978, IL5, LINC01572, HTRA1, ENSG00000213126, ZNF649-AS1, C11orf97,
ENSG00000280717, AL512310.9, AC116025.2, ZNF74, RBM27-POU4F3, TTC24, SDHAP3, LINC02739, SYCP2, LAMTOR1, KIFC3, F2R, LINC00301, PDE5A, BRD9, ZSWIM7, MLXIPL, CBY1, KARS1, SCMH1, TMEM14C, ENSG00000204860, DRC9, TEX26, RNF157,
BNC2, ENSG00000180015, IPO4, ENSG00000231743, ENSG00000279218, LINC01852, SV2A, NEURL4, ANO8, TGFB1, CIMIP6, USP6NL, PTRH2, LONP1, ENSG00000226644, ENSG00000260352, PHKA1, PA2G4, CCDC127, LIMD2, ENSG00000178130, ENSG00000237138, TAF4, DAXX, RGMB-AS1,
CASK, TUBA3C, PRKN, ENSG00000283234, AL139424.1, MLC1, MTA1-DT, PPP1R35, WARS2-AS1, CRIPT, GCSH, AC009487.3, LOC124903031, GORAB, ENSG00000261202, ENSG00000236894, PCDHGA5, NDUFA11, PLCXD1, ENSG00000239969, STX18, LSM10, ENSG00000214347, DDX59-AS1, ZNF70,
DPM2, ADSS1, ENPP6, TAOK2, ENSG00000133961, TMEM231, TBC1D17, NHERF1, SEPTIN5, NOS3, ENSG00000272562, KCTD6, HES6, ENSG00000270874, C17orf75, TRAK1, JPH2, VDR, RPSAP31, SLC44A3, DHX34, UBR4, AC046195.2, KCNQ5, TDRD5,
AC018653.3, ENSG00000277511, PIP4K2C, CAD, PARVB, HDAC4, SDR16C5, POPDC1, CCDC7, MST1L, UBE2Q2, PHF1, ENSG00000227671, ENSG00000260156, RNU6-92P, SCAF4, MAPRE2, ZC3H3, USP5, PHTF1, PBRM1, PRKCE, ARF5, ENSG00000257935, NPEPPSP1,
POLG2, GLMP, PRR5-ARHGAP8, ENSG00000271664, NDRG1, IFT27, ZNF713, TMTC1, HPRT1, AC005562.1, FAM170B-AS1, CSDE1, FASN, PI4KA, FMO5, PRKCSH, FBXO31, DNAAF2, SEC24A, NELFB, GPCPD1, XPA, STAR, CFAP69, MYH10,
CAPN9, ENSG00000251593, PIAS2, MIA3, MIR3178, DCUN1D3, KCNJ16, ENSG00000267261, ENSG00000250672, DAG1, CENPE, SLC6A12, BDH1, LYPD3, AL589642.2, FRG1BP, TBC1D14, MON1A, HDAC3, DOK1, CIPC, DNAAF19, FBXO25, MEA1, NUDT10,
PALS1, AP001458.1, ZNF706, SLC20A2, INTS1, SEC1P, NFYA, GFI1, TTC8, SLC16A1, MCU, HEBP1, KCTD5, PHKA2, PIP5K1A, FANCI, HNF4A, LOC124903670, ENSG00000236681, GFPT2, ENSG00000236244, TBCD, ADCY10P1, GIPC2, NFAT5,
ADM2, TTLL9, AL121578.3, PSMD14, PORCN, ZNF540, RITA1, TMEM9B, TIMM10B, DNAH9, LOC105372705, TRA2B, ARHGEF4-AS1, DLD, CERS5, ZNF250, PRKG2-AS1, REXO5, ZNF514, SIRT7, CLTC, AC100791.3, DIAPH2, SLC12A5-AS1, LENG8-AS1,
IQANK1, GRAMD1B, DLGAP3, SNORA21, CYS1, PEX26, HCG27, CDHR2, RMI1, KLHL17, PREPL, LOC401442, RNF5, RCHY1, NUP188, ENSG00000265342, ENSG00000233806, SNRPG, LHX6, ENSG00000246095, MIR193BHG, RAB11FIP3, MEIS1, PIN4, FMC1-LUC7L2,
P2RY6, MCUR1, SNX3, MTHFSD, FADS2, WDR74, PPP1R10, SLC4A2, NECTIN1, ENSG00000282278, EMX1, IDE, TXNIP, ENSG00000280417, VPS13B-DT, ENSG00000256966, TKT, SZT2, NEU1, FAM168A, AL645941.1, CD101-AS1, NAIF1, MIR3939, SLBP,
NCAPD3, PHAF1, BLTP3B-DT, FAM161B, GASK1A, SLC35E4, ENSG00000258982, AC009086.2, SMOC1, SYNE1, MRPL34, ADCYAP1R1, GABPB1, NMNAT3, BLMH, WDR26, NUBPL, ENSG00000164053, STON1, ALOX12B, ENSG00000230157, LOC107986400, ANXA5, TBKBP1, AL135960.1,
PPP4R3B, XRCC1, CHTF18, STX18-AS1, KPNA2, ENSG00000245768, PSMA7, ENSG00000271380, BET1, ENSG00000184414, ATG9A, SNHG17, AC092119.3, SEC24B, KCNJ3, ENSG00000213133, ENSG00000229666, SNORA71D, VMA12, SCN5A, REXO1, AC005586.2, ENSG00000253330, STAG3L5P, NCALD,
GIGYF2, LOC112268270, GLDC, ENSG00000233858, EMC8, ZNF654, ENSG00000182625, CALR3, LYRM1, ASAH1, MOCS2, KANSL1, SLC38A4-AS1, ENSG00000235354, AF038458.2, ENSG00000279673, ENSG00000275981, SMYD5, RETREG3, MYO1B, WDHD1, KRTCAP2, RPL26L1, ENSG00000226856, BMERB1,
RGS10, AL358473.1, ENSG00000197214, SNAP25-AS1, SMARCD1, RYR1, TMEM242, CCDC63, CHST7, NMT1, BFAR, DHRS11, LRFN4, TP53I13, ENSG00000279655, KIF17, PAN3, TULP4, TNNC2, MACO1, LOC100505985, SNAPIN, CRABP2, SENP3, LAMTOR5,
SOCS3-DT, PPCDC, LOC101929073, PMPCA, CATSPERD, RPS4XP16, MED25, LRR1, BMP4, EML4, DLC1, MMP16, DFFA, CDH16, CCDC181, ENO1-AS1, CCNA1, ENSG00000236121, LGR6, CDKN1B, AC087280.2, ACY1, DERL3, SEMA3F-AS1, AC018511.2,
EXOC3, CAMKV, MPHOSPH10, PSMG4, MAPK8, WNT4, UPP1, TPRG1L, TIPIN, SMIM20, CLCN5, AMPD2, SLC29A3, FAM13A, RTL6, SLTM, PTCD1, ENSG00000273341, SPSB3, HNRNPH3, AP3S2, CCNQ, RBP7, FHAD1, AC007493.2,
RGS5, KRTAP12-5P, RPS3A, NHS, ZNF473, ZBTB26, VSIG2, WTIP, HOMER1, ENSG00000246250, ENSG00000229182, PRIM2, PLIN4, ZNF529, SLC39A11, NOP56, AKAP13, SAMD12, NRARP, CFAP251, GLE1, POLE3, DMXL2, SCUBE1-AS1, FOXRED1,
PVR, AASDHPPT, GLUL, DGKG, KPNA5, LOC105371279, RASSF3, HYAL2, PIANP, NT5C3A, SNX2, ZSCAN22, C8orf82, ZNF491, ENSG00000250385, DCAF12, ENSG00000230565, ERLIN2, ENSG00000274874, AC018926.2, SH3RF2, ENSG00000249572, MAP2K3, SLC66A3, MXD1,
BPI, CAMK2N1, RNU6-928P, PIK3CD, KBTBD11-AS1, RNF34, PRLR, AC016773.1, CAMK4, AC005256.1, LINC03014, GSDMD, ENSG00000229435, ATF7, PIN1-DT, SLC9A3-OT1, PRELID2, FAM171A2, MOCS2-DT, ENSG00000260927, MEIS3, MPG, TRIM35, NUAK2, COX19,
MIR6070, MINCR, ZMYND10, ENSG00000277971, CCBE1, CD276, LOC105371240, MIR4470, SNAI2, HMCN2, LRATD1, AC110769.2, KDM1A, KCNJ11, PBDC1, NOSIP, RNU1-38P, PRMT2, VHL, EPHA4, TMEM191A, SLC7A6OS, MYBPC2, ASNSD1, DIP2B,
MKNK1, LYSMD4, MARCHF2, SLC61A1, GFPT1, C21orf91, NFYC, MATN3, MTND1P15, PRELID3BP5, MKRN2, H2AC11, SCRIB, MYH9, AC092944.1, SNRPB2, CCDC27, MYZAP, KCNMB4, ENSG00000243024, FAM167A, MLLT6, PALB2, CEP83, CPEB4,
ENSG00000256566, ENSG00000205579, HCRTR1, LINC01359, MRPL3, IL17B, CBLB, ENSG00000159712, ENSG00000273432, DNAJC25-GNG10, SLCO3A1, MRPS25, ENSG00000277782, ENSG00000225169, LINC02846, SNHG7, SLC26A9, LINC02470, MSTO1, SRPX, GSPT1, SEC61B, AL731577.2, BHLHE40, ADD3,
HLA-F-AS1, MARCHF11, RGPD8, TUBG1, MAGEF1, LINC02288, IKBIP, ENSG00000280426, PTPN4, ENSG00000241754, PHRF1, COQ10B, DDIT4, PCMTD1, MASCRNA, ENSG00000229931, PRDX1, STRADA, ZFYVE9, COCH, CCDC117, GRIA2, LAP3, ADCY6-DT, RPL23AP79,
GPATCH2L, NELFA, EIF4EBP2, TLL2, GPR39, HAP1, ENSG00000269019, ENOPH1, HIGD2A, MX1, ENSG00000219274, AC022146.2, XYLB, ENSG00000257135, TNFRSF12A, HDGFL2, RHBDF2, MED24, MRPL13, YBEY, VCPIP1, AC118553.1, SH3GL3, FBN2, RBFADN,
ENSG00000233797, ENSG00000255517, LOC105375753, ZFAND6, FILIP1, PIP5K1C, GGA1, B4GALT3, ATP6AP1-DT, ENSG00000230450, SH3BGRL2, ICAM4-AS1, TUBB2B, AP1G2, GATC, ATPAF2, ENSG00000279711, ZBTB20, PCMTD2, ENSG00000272647, ENSG00000258010, ENSG00000228265, HES2, ENSG00000265257, DCLRE1C,
GINS3, AL137802.2, WNT1, ENSG00000232480, LINC02722, KLHL20, SALL2, TFCP2L1, KIAA0930, METTL21A, SYTL4, PSME1, HAX1, LINC00942, PRKAR2B, YJU2, RARRES2P6, AC074032.1, MT1JP, ADGRG1, DNAJC13, PRKCZ, RNA5SP378, CIART, MINDY4,
VLDLR, ADGRB2, CALCOCO1, FNBP1, PPP2R3C, BMF, BMP2K-DT, AL353708.3, GALNT10, OSBPL7, MAML3, PI4K2B, ENSG00000283257, PEX5L, SNTG2, RBM4B, NTN4, TMA16, TEX38, KLF4, P2RY2, POM121C, SMO, DPY19L2P4, MIR4453HG,
RPLP0, SYBU, TYSND1, BRD10, GPHRB, GOLGA7B-DT, HPS5, IRF3, GUSBP12, DNAH11, LIMK1, AL023803.3, AC106871.1, HNRNPA1, G0S2, REPIN1, SACM1L, RXRG, GTSE1-DT, SNAP23, DUSP22, ENSG00000231584, ZNF385A, FER1L6-AS1, AP001266.2,
ENSG00000223768, TFCP2, MID1IP1, OR5G5P, SNRPGP18, FOLH1, NFATC3, TMPO-AS1, MZT2A, CHERP, VCPKMT, TRIM5, EIF1AD, NOL7, ENSG00000251508, AZI2, ISOC1, NQO2, ENSG00000254732, DPH3, HINT1, YIF1B, PRICKLE4, MOXD1, AC027307.1,
MT1A, LINC01271, REL-DT, SLC5A3, IGSF21, POGLUT2, LZIC, TUBB2A, FGGY, HPCAL1, ZNF775-AS1, SEPTIN7P9, EAPP, SPCS1, MBP, ZNF641, ENSG00000253582, REX1BD, DNAAF10, SMPD4, APEH, SFXN4, MACROD2, LARGE1-AS1, CATIP-AS1,
RAVER1, U2SURP, ENSG00000227959, ENSG00000229161, PGM1, AL161729.1, ABCB6, AC005786.2, ANKRD36C, LINC01315, LOC124904478, RN7SL38P, LOC124904640, TAPBP, RAF1, ENSG00000279725, IFT52, ACAP2, KAT7, TTLL1, CYP2T1P, EPHB1, WDR12, TAF1C, ZBTB38,
H3C1, TBC1D3P5, C2orf42, GSDMC, KANSL1-AS1, ATP2B1-AS1, PCDHA4, PLCG1, GAREM1, ENSG00000196741, ENSG00000261239, DHX38, IKBKB, NIBAN3, THAP3P1, SNRPA1, SVEP1, TRIM66, PGCKA1, ENSG00000176700, TPRKB, SQLE, UBXN6, GPAM, KLHL29,
ERCC3, SACS, SEC61A2, AXIN2, ATAT1, AC134682.1, PTGS1, SERTAD4, HTR3A, TNRC18, ENSG00000231978, SAT1, RPS2P57, TGIF2, LOC105370670, AL928654.2, LHPP, BCAP29, MYC, QPCTL, FRMD3, MIR5708, BAIAP3, DNASE1, STX2,
POP7, CHRM1, GAN, AC127002.2, PFKL, LINC01778, LOC105369147, CLVS1, RGS3, TBX4, HEYL, ENSG00000224311, FAM111B, PER3, SNX1, PUM2, SPTBN1, TRBV7-9, KIF13B, TRIM56, BCL2L2-PABPN1, SLC16A9, ENSG00000273270, LINC02843, CRB2,
CDK14, REM2, CCDC198, KCNK5, CARNMT1, PHACTR3-AS1, YTHDF3, AC004854.2, FZR1, SNTA1, ABCF1, ENSG00000224467, TWNK, MORC3, LINC01280, C12orf75, AC008897.2, MIR4259, RASSF5, AL049536.1, FNTA, EIF4E3, AP000350.5, AC069213.1, COL4A2,
GALNT5, FASTKD3, AUH, AC117394.2, TMSB4X, ADGB-DT, RNA5SP280, KCNIP4, AC083880.1, CHKB-DT, ENSG00000217612, ENSG00000266824, AC126175.2, STK38, UBE2F-SCLY, AFG2B, SNRPB, C6orf62, ATP6V0A4, RFC1, LOC107985380, MAST4, AC092807.3, EPHB4, LOC124906712,
TEX261, SMARCD3, LINC01285, ENSG00000237301, LINC01600, TAF8, ZSCAN20, NOC4L, MARCHF5, PSMA2P3, CDT1, SNX25, LOC124900352, CXCR4, POLR2J, NPM1, ZCCHC2, MBD3, ENSG00000228125, PLXNA2, AP1S2, CMC2, GGT1, SLC35B2, DNM3,
CYB5A, RBM26, AC004982.1, SPTLC2, PRDM15, EPHA10, ENOX1, MAN2A1, JTB, RRAS, GLOD4, PLA2G4B, ASS1, SLC15A4, GABRE, ENSG00000229703, G6PC3, EID1, ENSG00000218586, SPAG4, SCD, CHST3, MIR4638, ENSG00000274225, PCDH9,
ASB13, SERTAD3-AS1, CHAMP1, VIPAS39, NQO2-AS1, GABBR2, BRAT1, UQCC5, SYNJ1, MGRN1, IRAG1, RNU6-2, F3, ENSG00000223401, ACAT1, ENSG00000243491, AL365295.1, LINC01471, RAD51AP1, H2AZ2, EWSR1, ARPC2, PRRT3, AF111167.1, KIAA0513,
TAFA2, SAE1, AMER1, TMEM248, MAP3K2-DT, KRR1, VPS13B, SSR3, AC068473.2, ENSG00000260219, TM9SF3, SFI1, PIP4P1, RNF19B, SNTB2, ZDHHC17, ZFYVE16, CIBAR2, MAFG, EIF5B, NHP2, GRAMD1A, CEP57L1, AK9, MAPRE3,
SNHG19, ZNF488, PPM1M, LINC02693, AP001007.2, FAM131B-AS2, RHCE, DENND11, CBLN2, MYRIP, ADAM23, ENSG00000280890, CTU1, WDR86, TSLIG2, RIGI, C11orf98, AL122125.1, ENSG00000243479, BRMS1L, ENSG00000198211, FBXO48, SNAP47, AC093249.2, PDE4C,
ENSG00000261553, RPL18A, RBIS, DUSP14, SMIM12, ENSG00000250362, ITGAV, ENSG00000278945, MRRF, ELOVL4, RPF2, IL6ST, ATP13A4, PNMA1, MGA, ADAM9, UQCC4, CITED2, DCUN1D1, AC092162.2, UBAC1, IKBKB-DT, SBF2-AS1, TUBGCP6, RN7SL30P,
TAC1, TAX1BP1, ACBD5, LIFR, ATAD2, ELOVL1, FOXD1, DALRD3, HMSD, SH3BGR, DECR2, APPL1, PDXDC1, MIR378H, ENSG00000259784, REPS2, ARPC4-TTLL3, LINC00933, GPR141BP, GINS4, SAXO3, BICRAL, R3HCC1, ANK2, PYROXD1,
CIB4, TRIP12, DTD2, AC007637.1, AC090572.3, ACAP1, THBS4-AS1, MANEA-DT, H2AZ1, LINC02615, RDH13, EGFR, LINC01128, ESD, NAPA, NANP, PGAP3, USP35, CPVL-AS1, ANO6, PIWIL4-AS1, PPFIBP1, FTO, ENSG00000249942, NUTF2,
ATN1, FBXW4, STAT5B, GLIPR1L1, ENSG00000145075, SLC30A7, ENSG00000176998, PPDPF, ENSG00000277602, RSPRY1, ENSG00000181222, ENSG00000253507, APPBP2, ZNF337, CLEC11A, ZFC3H1, NQO1-DT, TACC2, DET1, AC004917.1, RING1, DCAF6, PEDS1-UBE2V1, ZNF71, HDHD5,
ENSG00000224728, ZNF747, DDX11L5, TPI1P2, ADPGK, IPCEF1, CEP43, SYN3, PACS2, CPLX2, MT-CO3, ENSG00000259341, ENSG00000259827, GSG1L, EIF3E, UBAP2L, CRMP1, CAPRIN2, ACHE, CHMP1A, UBP1, SLC25A2, ADGRA3P1, CENPBD1P, ENSG00000251396,
DNAI1, ENSG00000276087, ELAC2, LOC100506444, SNX22, SHISA8, SMIM32, NRAV, COPB2, ENSG00000224786, TMEM35B, LIPT1, CARM1, LURAP1, AC011498.1, DANCR, RFPL2, PTCH1, FGFR1, UBA1, NRG3, ZNF684, ZC3H18, TRPC1, FBXL6,
AC073283.2, PDLIM4, ENSG00000259275, CPE, EDEM2, ENSG00000272139, MSH5, ITPRIPL2, PPA2, TMPRSS11CP, KIZ, GADD45A, P4HA2, LINC01902, HDIP1, AL031665.2, SERPINB8, LOC105372971, RADX, MAP7-AS1, PODNL1, INO80B-WBP1, RNU1-132P, UTP14A, SLC10A3,
RAP1A, GPRC5A, CNIH2, S100A6, CDCA2, UBE4B, LNX2, KAZN, ENSG00000227907, PET117, WNT5A, SLC38A12, ADIRF, AGTR1, XPC, CEP55, RABL6, LINC01569, B4GALT5, FBXL5, ENSG00000228184, LINC03008, ENSG00000255311, PPP2R2A, LOC105373974,
PRKG1, AC053503.5, ENSG00000262660, RBPMS-AS1, FAM66B, LCMT1, AC009955.3, MED20, SGMS1, AC068389.2, ERICH3-AS1, CRLF3, RARS1, HEY1, SEMA5B, TIFA, PSMF1, FTSJ3, ANKFY1, TMEM71, ADAM18, NEK7, PRKD3-DT, MFSD11, INAFM1,
NUDT19P4, TUBGCP2, TMEM30A-DT, AC121338.2, CFAP418-AS1, ENSG00000267121, UBA6, SEPTIN6, DIPK2A, MVD, ENSG00000242267, ENSG00000233036, JAGN1, PCYOX1L, ENSG00000221857, PAPSS2, SLC29A4, NIN, FUNDC2, H2BC17, SMG1P5, CRACD, HAUS1, GABRG1, MIR4669,
STAG1, CELF2, MAZ, NF2, DHX16, GHDC, RHOBTB3, SNHG4, LOC102724159, LINC02443, SUGT1P4-STRA6LP-CCDC180, ENSG00000267905, MINDY2, CSF2RB, TIMM23, HIF1A, RIBC1, SDE2, CRYAB, CHPF, PRDM9, MIR4513, MVP, ANKRD35, ENSG00000275038,
ENSG00000270673, RIC3, DENND4B, CDC27, UBB, ATF3, TMEM50B, ENSG00000237065, PRKCA, SART1, CNOT6, AC128687.2, C17orf114, PTPRR, ST3GAL5, PIR, AL023806.1, PRKAR1B, ENSG00000248587, KLF15, EEF1G, AP5M1, FDX2, SLC5A6, FAS,
ENSG00000267640, TMEM120B, LRRC14, ABCA3, RMRP, MAP4K5, GEMIN4, DHRS12, DHX40, OPRL1, B4GALT2, PIGG, AGPAT3, EMP3, ENSG00000232504, AP5S1, PRMT8, NGFR, R3HCC1L, DNMT1, UBE2Q1-AS1, CDC25C, SPCS3-AS1, PPP1R8, SCRT1,
MICALL2, AC021016.3, RERGL, UNC13A, ALDH1A3-AS1, FAT1, RFXAP, PPM1H, ZNF436-AS1, TCF24, GSTP1, ARL8B, MAPK10, TCF19, LITATS1, LOC100130612, ZNF12, NME6, HYI, SUGCT, PABPN1, KIAA0586, PAQR5, DDX19B, AC079174.1,
SORL1, INTS13, DKC1, ENSG00000253720, ENSG00000254114, REXO4, NFIX, CNTN5, LOC124900217, CEP170B, CYB5D2, IREB2, ZNF280B, ENSG00000266149, SREBF1, GNPDA2, C1D, FTCD, RIC3-DT, LOC105376805, LOC100996437, ZXDC, ENSG00000271888, NOP14, AC135050.5,
CREB5, GPR107, ZNF667, ENSG00000213981, ACTR8, DGUOK, ENSG00000258186, ENSG00000280277, AL008718.2, MNX1, OSGEPL1, AC005486.1, RP9P, RASSF4, SLC38A6, SLC39A6, KLK2, LINC03140, AFAP1L2, DEAF1, ADAMTS3, ANKRD44, SAMM50, RNFT1-DT, ENSG00000279063,
ODR4, CIMIP1, FBF1, SDHAF2, CACNA1A, ENSG00000258048, HOGA1, IMPACT, MRFAP1L2, LBR, MSRB3, CYC1, ENSG00000186448, AC017053.1, PPP1R14B, ADD2, LOC105372988, MIR4500HG, PSMB3, PPIP5K2, LAPTM4A, ATP11A-AS1, ENSG00000225774, ANXA4, ATRAID,
SPMIP4, NEK9, INHBB, SCAF8, KCNK15, ENSG00000267287, ENHO, DYSF, HOXD3, ENSG00000215878, WARS1, ZNF771, TMEM217, CDC20-DT, LOC124900275, LMF1, ZBTB46, LYRM2, EVL, NEURL1, ZNF592, PPP2R5A, GLRX2, ENSG00000229840, EP300,
RBMXL1, UGGT1, VPREB1, CDH4, CHST15, FOXN3, PSMA3-AS1, DDX31, LOC124903852, CASP8, FAM89A, ENSG00000186184, ITPR2, SSUH2, BMS1, CIRBP, ENSG00000254275, ZCCHC8, LINC02321, SEPTIN7P11, KRTAP19-9P, UIMC1, TRABD2B, RNF216P1, AC008764.6,
HSCB, BLM, NUF2, ZNF569, ENSG00000274259, NELFE, AL162151.1, GARNL3, DNAAF11, CLDN16, ENSG00000247699, WASF1, ENSG00000257303, UVSSA, EVA1C, ZRSR2, CU104787.1, STK31, ENSG00000269755, PIK3IP1, AC048341.2, KLHDC1, CHID1, CAV1, TM9SF1,
TMEM14A, STAM2, ENSG00000212127, AL118558.3, YWHAB, LZTS3, ENSG00000255016, RNF135, ENSG00000205682, MT1HL1, OSBPL10, SSPN, CEP63, ENSG00000280893, KCMF1, FBXO15, PRICKLE2, OTOP2, NRN1, LOC100652758, IFFO1, SRD5A3, AC099541.1, STARD9, TRPM4,
PLCXD2, ZNF263, SRD5A2, EPB41L3, GCDH, AC013394.1, TOMM20, GOLIM4, FAHD1, MPND, NOB1, RAD54B, TSPO, KRT18P29, INPP1, GRHL1, BCL2L13, FOXJ2, RERG, FBXO2, AL365356.4, ENSG00000230500, AP000692.2, GPR153, TXNDC16,
ENSG00000258924, TMEM263, MRM3, METTL22, AC112907.1, PDXDC2P-NPIPB14P, RANBP3, ZNF768, AC005288.1, ENSG00000229989, TOP3A, MYO10, LINC02166, AKAIN1, PIGB, ENSG00000248861, ZNF215, COA5, SF3B5, PAK1IP1, ENSG00000229766, CTBP1-DT, LMO2, FAHD2A, ENSG00000251730,
SEC62, JAKMIP1, HSPA8, GGTA1, GDAP1, LOC124905716, SAFB2, ENSG00000276057, AP003419.2, KLHDC8B, PRRT1, AL358790.1, ENSG00000238290, ZNF709, LOC101926907, IQCC, ZMYM5, MEAK7, ARID5A, PFKFB4, LRPPRC, AHCYL2, HS6ST1, TTC7A, ZNF839,
NEDD4L, LSM14A, TOMM5, ENSG00000237021, TMEM119, WDR5B, WDR48, MAFF, DHX9, ENSG00000280987, FAM53B, FIBP, ENSG00000264943, LRRK1, MT-TM, AL138895.1, ZFHX3, USP2, LRP8, C19orf38, STUB1-DT, AC084346.1, CTU2, LOC105374088, PRKRIP1,
RCC1, ACTR3B, DUX4L17, SPAG6, ETFA, ENSG00000275733, WBP2, PELP1-DT, EIF3F, LSM2, PHF24, AL031848.1, C16orf95-DT, ZCCHC9, PLEKHH2, COX6A1, RECQL5, ANKRD27, FBXO24, LYPD5, AC027031.2, NRF1, ZNF174, DIMT1, TDP1,
USP37, RBM24, KDM4C, ATP1B3, ATP6V1B1, RILPL1, NTRK1, SDHAF3, THAP6, EXOG, GPR89P, RPS18P6, EFR3A, LINC01350, ENSG00000251108, RADIL, LINC02453, ENSG00000260729, MCM8, PPM1A, ERFE, TUSC3, USF2, MTOR, GPR3,
ENSG00000261420, ENSG00000232332, ZFPM2, ATR, ENSG00000249565, DARS1, DHX15, SAXO1, ZNF655, NKX2-3, ENSG00000256083, ENDOD1, F2RL2, ENSG00000237682, GMPS, PSEN1, BAIAP2, ATAD3A, TONSL, EFHD1, SUGT1P3, PEX16, ENSG00000213888, MT2A, QTGAL,
PXDNL, SLC19A2, FAM171B, ELFN1-AS1, SNTG2-AS1, DAGLB, ENSG00000260778, ZW10, ARHGEF16, SLC49A4, PRICKLE3, ORMDL1, PCLO, ARHGEF25, ENSG00000215464, MKLN1, SUMO1, DCXR, ENSG00000214546, SLC25A28, ENSG00000235013, MIR191, MPC2, ENSG00000259433, RNU1-5P,
HSPA1A, SLC25A10, GRID1-AS2, PKNOX2, EDF1, TMPRSS5, ZNF26, TMEM170A, AF111169.2, RPL9, BCL2L1, SYNGR1, ENSG00000268083, RPL21P117, MB, F12, ASF1A, KCTD2, PPARGC1B, EEF1D, HACL1, ASAP3, SCRN1, ENSG00000280132, DHCR24,
FAM86EP, ENSG00000267432, ENSG00000253778, SLC35D2, BARX1, ENSG00000272657, DROSHA, ASXL1, MDM4, SPOP, RAB5C, NINL, IFT74, SEC61G, APLP2, HAVCR1, KCTD7, NUP88, ENSG00000255508, MBOAT7, ELAPOR1, TIGD2, SGTA, ENSG00000258541, PTCD3,
KIAA1328, PRDX5, CAMTA2, PDPR2P, CYGB, PLXND1, H2AZ2-DT, LINC01757, RDX, ZGRF1, ENSG00000262001, RAB37, AL157392.5, POFUT1, AAR2, YIPF6, SBDSP1, ASCC1, FBXO44, CARMIL3, CCT2, SNORD43, CDC37, RNASEH2B, ANKRD2,
TIAM2, TFG, ENSG00000186854, DCAF8, MFAP4, OTUD7B, ENSG00000233915, ENSG00000271855, PDE7B, IRF2BPL, ENSG00000244039, POLR1F, SLC9A1, EOMES, OTUB2, BIN3, ENSG00000258256, AL023881.1, ENSG00000254860, AL360012.1, TULP3, TDRP, RPAP3, ENSG00000260057, SLC4A8-AS1,
ENSG00000278982, SHANK2, ENSG00000181135, PDZD2, ENSG00000272525, HNRNPD, RWDD4, LINC01270, PNPLA8, WIPF1, CCN1, ENSG00000253552, PARP12, ENSG00000268173, DDX11L2, NT5DC3, ENSG00000259319, SNORD15A, SNORA63E, DEMA1, PTPN13, IGLL1, BEGAIN, KNL1, VCL,
LINC03015, ELOB, COA6-AS1, REC8, FLT3, SLC22A15, COL5A1, PCLAF, GPAT4, AC123595.2, RHOBTB2-AS1, PEX11B, CCAR1, ITPA, ENSG00000214525, LAMC1, PIM3, ANKRD46, TAF1A, ZNF346, BAALC, GTF2IRD2B, NUDT18, PPIC, ENSG00000242759
